TAS2R39 (Homo sapiens): relations recorded in MSigDB transcription factor motif sets

TAS2R39 has its expression controlled by FOXF2; FOXO1; FOXO4.